acetyltransferase activity
Saccharomyces cerevisiae S288C, Gene Ontology annotations

Catalysis of the transfer of an acetyl group to an acceptor molecule.

Identifier: GO:0016407
Synonyms: acetylase activity
Parent terms: is a acyltransferase activity, transferring groups other than amino-acyl groups
Child terms with annotated genes: N-acetyltransferase activity (41); O-acetyltransferase activity (13); S-acetyltransferase activity (2); C-acetyltransferase activity (2); tRNA uridine(34) acetyltransferase activity (1)
Aspect: molecular function
Evidence codes: IDA direct assay; IEA electronic annotation; IMP mutant phenotype

Genes annotated directly (5):
- ECO1 (Eco1p): enables, IDA PMID:11864574; IDA PMID:18614053; IDA PMID:22593213; IMP PMID:22593213
- SAS2 (histone acetyltransferase): enables, IDA PMID:11731479
- SAS4 (Sas4p): enables, IDA PMID:11731479
- SAS5 (Sas5p): enables, IDA PMID:11731479
- YJL218W (acetyltransferase): enables, IEA

Further genes annotated to more specific terms (51):
CAT2 GPT2 TAF1 YIR042C PAA1 MAK10 KRE33 NAT3 SCT1 EPL1 TRA1 AYT1 SLI1 ATF2 ARD1 ELP3 EAT1 RTT109 NGG1 HAT2 MDM20 GNA1 MET2 YNG1 PBI1
SGF73 ATF1 SAS3 HAT1 NAT5 GCN5 IAT4 EEB1 ERG10 YAT1 HPA2 MAK31 AHC1 YAT2 EHT1 EAF6 HPA3 MAK3 RPN11 LAT1 NAT4 FAS1 PBS2 NAT1 YNG2
ESA1
